# esophagus smooth muscle contraction

Organism: Xenopus tropicalis
Source: Gene Ontology annotations
Aspect: biological process
Evidence codes: IEA electronic annotation

A process in which force is generated within smooth muscle tissue, resulting in a change in muscle geometry. This process occurs in the esophagus. Force generation involves a chemo-mechanical energy conversion step that is carried out by the actin/myosin complex activity, which generates force through ATP hydrolysis. The esophagus is the muscular membranous segment between the pharynx and the stomach in the upper gastrointestinal tract.

Genes annotated directly (2):
- sulf1 (sulfatase 1): acts upstream of or within, IEA
- sulf2 (sulfatase 2): acts upstream of or within, IEA

Identifier: GO:0014846
Parent terms: is a gastro-intestinal system smooth muscle contraction
